Organism: Sus scrofa
Source: Gene Ontology annotations
Aspect: biological process
Evidence codes: IEA electronic annotation

Genes annotated directly (3):
- ATG5 (autophagy related 5): involved in, IEA
- ATM (ATM serine/threonine kinase): involved in, IEA
- STOX1 (storkhead box 1): involved in, IEA

GO term: cellular response to nitrosative stress
Any process that results in a change in state or activity of a cell (in terms of movement, secretion, enzyme production, gene expression, etc.) as a result of a nitrosative stress stimulus. Nitrosative stress is a state often resulting from exposure to high levels of nitric oxide (NO) or the highly reactive oxidant peroxynitrite, which is produced following interaction of NO with superoxide anions.
Identifier: GO:0071500
Parent terms: is a response to nitrosative stress; is a cellular response to chemical stress
